microRNA set: AGCAGCG
Species: Mus musculus
Database: miEAA, miRBase Seed family mature

microRNAs (1):
- mmu-miR-503-5p
